Organism: Danio rerio
Source: Gene Ontology annotations
Aspect: biological process
Evidence codes: IBA biological aspect of ancestor

Genes annotated directly (3):
- rp2 (RP2 activator of ARL3 GTPase): involved in, IBA
- sorcs1 (sortilin-related VPS10 domain containing receptor 1): involved in, IBA
- sorl1 (sortilin-related receptor, L(DLR class) A repeats containing): involved in, IBA

Further genes annotated to more specific terms (33):
- vti1a (vesicle transport through interaction with t-SNAREs 1A)
- sort1b (sortilin 1b)
- rab34b (RAB34, member RAS oncogene family b)
- sort1a (sortilin 1a)
- ap2m1b (adaptor related protein complex 2 subunit mu 1b)
- ap1m1 (adaptor related protein complex 1 subunit mu 1)
- stxbp5a (syntaxin binding protein 5a (tomosyn))
- gga1 (golgi associated, gamma adaptin ear containing, ARF binding protein 1)
- arfgef2 (ARF guanine nucleotide exchange factor 2)
- llgl1 (LLGL scribble cell polarity complex component 1)
- ap2m1a (adaptor related protein complex 2 subunit mu 1a)
- llgl2 (LLGL scribble cell polarity complex component 2)
- exoc4 (exocyst complex component 4)
- blzf1 (basic leucine zipper nuclear factor 1)
- exoc6b (exocyst complex component 6B)
- vamp7 (vesicle associated membrane protein 7)
- exoc6 (exocyst complex component 6)
- ccdc93 (CCC complex scaffolding subunit CCDC93)
- arfrp1 (ARF related protein 1)
- sys1 (SYS1 golgi trafficking protein)
- nsfa (N-ethylmaleimide-sensitive factor a)
- stxbp5l (syntaxin binding protein 5L)
- ap1ar (adaptor related protein complex 1 associated regulatory protein)
- golph3b (golgi phosphoprotein 3b)
- cep19 (centrosomal protein 19)
- exoc1 (exocyst complex component 1)
- prepl (prolyl endopeptidase like)
- dop1a (DOP1 leucine zipper like protein A)
- gga3b (golgi associated, gamma adaptin ear containing, ARF binding protein 3b)
- dop1b (DOP1 leucine zipper like protein B)
- phaf1 (phagosome assembly factor 1)
- ankfy1 (ankyrin repeat and FYVE domain containing 1)
- rab14l (RAB14, member RAS oncogene family, like)

GO term: post-Golgi vesicle-mediated transport
The directed movement of substances from the Golgi to other parts of the cell, including organelles and the plasma membrane, mediated by small transport vesicles.
Identifier: GO:0006892
Synonyms: post-Golgi transport
Parent terms: is a Golgi vesicle transport
Child terms with annotated genes: Golgi to plasma membrane transport (22); Golgi to endosome transport (7); Golgi to vacuole transport (5)
